Organism: Homo sapiens
Source: Enrichr library Virus-Host PPI P-HIPSTer 2020
Set type: human proteins that interact, or are predicted to interact, with a virus or viral protein
Resource: http://phipster.org/

Genes (14):
- SRC (SRC proto-oncogene, non-receptor tyrosine kinase)
- GRB2 (growth factor receptor bound protein 2)
- YWHAQ (tyrosine 3-monooxygenase/tryptophan 5-monooxygenase activation protein theta)
- STAT1 (signal transducer and activator of transcription 1)
- BAG3 (BAG cochaperone 3)
- YWHAZ (tyrosine 3-monooxygenase/tryptophan 5-monooxygenase activation protein zeta)
- YWHAH (tyrosine 3-monooxygenase/tryptophan 5-monooxygenase activation protein eta)
- YWHAE (tyrosine 3-monooxygenase/tryptophan 5-monooxygenase activation protein epsilon)
- RAD23B (RAD23 nucleotide excision repair protein B)
- ATM (ATM serine/threonine kinase)
- YWHAB (tyrosine 3-monooxygenase/tryptophan 5-monooxygenase activation protein beta)
- YWHAG (tyrosine 3-monooxygenase/tryptophan 5-monooxygenase activation protein gamma)
- STAT3 (signal transducer and activator of transcription 3)
- SFN (stratifin)

Gene set: Human papillomavirus type 41 hypothetical protein (gene: ORF E6)
